nephrotic syndrome type 10
Caenorhabditis elegans, Alliance of Genome Resources disease annotations

A familial nephrotic syndrome characterized by early childhood onset that has material basis in homozygous or compound heterozygous mutation in the EMP2 gene on chromosome 16p13.

Identifier: DOID:0080386
Synonyms: NPHS10
Parent terms: is a autosomal recessive disease; is a familial nephrotic syndrome
Evidence codes: IEA electronic annotation

Associated genes (1):
- clc-5 (Clc-like protein 5): implicated via orthology, IEA based on EMP2 (Hsa)
